isolated growth hormone deficiency type II
Danio rerio, Alliance of Genome Resources disease annotations

An isolated growth hormone deficiency characterized by autosomal dominant inheritance of low but detectable levels of GH1 resulting in variable degrees of dwarfism which are responsive to growth hormone therapy that has material basis in dominant negative mutations in the GH1 gene on chromosome 17q23.3.

Identifier: DOID:0060872
Synonyms: autosomal dominant isolated somatotropin deficiency; congenital IGHD type II; congenital isolated GH deficiency type II; congenital isolated growth hormone deficiency type II; IDIOPATHIC GROWTH HORMONE DEFICIENCY TYPE II; IGHD2
Parent terms: is a isolated growth hormone deficiency
Evidence codes: IEA electronic annotation

Associated genes (3):
- gh1 (growth hormone 1): implicated via orthology, IEA based on GH1 (Hsa), Gh (Mmu)
- smtla (somatolactin alpha): implicated via orthology, IEA based on GH1 (Hsa)
- smtlb (somatolactin beta): implicated via orthology, IEA based on GH1 (Hsa)
